Organism: Xenopus tropicalis
Source: Gene Ontology annotations
Aspect: molecular function
Evidence codes: IBA biological aspect of ancestor

Shown not to apply (1):
- pm20d2 (peptidase M20 domain containing 2): enables, IBA

GO term: para-aminobenzoyl-glutamate hydrolase activity
Catalysis of the reaction: para-aminobenzoyl-glutamate + H2O = para-aminobenzoate + L-glutamate.
Identifier: GO:0071713
Parent terms: is a hydrolase activity, acting on carbon-nitrogen (but not peptide) bonds, in linear amides
